Organism: Schizosaccharomyces pombe
Source: PomBase single-locus phenotype annotations

Genes whose perturbation gives this phenotype (1):
- plo1 (Polo kinase Plo1): plo1-ts35 (unknown, Not assayed or wild type, transcript expression level) PMID:12411492

Phenotype: decreased RNA level during exit from mitosis
A cell phenotype observed in the vegetative growth phase of the life cycle in which the amount of RNA measured in a cell during exit from mitosis is lower than normal. Total RNA or a specific RNA may be affected.
Identifier: FYPO:0004935
Synonyms: decreased RNA level during exit from mitosis during mitotic cell cycle; decreased RNA level during exit from mitosis during vegetative growth; decreased RNA level during mitotic exit; decreased transcript level during exit from mitosis; reduced RNA level during exit from mitosis
Parent terms: is a decreased RNA level during vegetative growth
